microRNA: mmu-miR-494-3p
Species: Mus musculus
Database: DIANA-TarBase v9

Targets supported by HITS-CLIP (2):
Sptbn1, Tab2
